PRR23B (Homo sapiens): relations recorded in curated interaction databases

PRR23B interacts with ARID4B (IntAct/BioGRID) [PMID 32296183]; BANP (IntAct/BioGRID) [PMID 32296183]; FAM90A1 (IntAct/BioGRID) [PMID 32296183]; IGFN1 (IntAct/BioGRID) [PMID 32296183]; NTAQ1 (IntAct/BioGRID) [PMID 32296183]; UBC (BioGRID) [PMID 23314748]; ZNF185 (IntAct/BioGRID) [PMID 32296183].